Photoreceptors, Eye
Mus musculus, singleCellBase

Subtypes: Photoreceptor precursors
Papers: Comprehensive identification of mRNA isoforms reveals the diversity of neural cell-surface molecules with roles in retinal development and disease
Tissue: Eye

Markers, PMID 32620864 (1):
Olig2
